microRNA set: GO0003857 3 hydroxyacyl coa dehydrogenase activity
Species: Homo sapiens
Database: miEAA, miRWalk GO mature

microRNAs (22):
hsa-miR-421, hsa-miR-877-5p, hsa-miR-92a-3p, hsa-miR-124-3p, hsa-miR-324-5p, hsa-miR-615-3p, hsa-miR-215-5p, hsa-miR-1226-3p, hsa-miR-192-5p, hsa-miR-34a-5p, hsa-miR-320a-3p, hsa-miR-26b-5p, hsa-miR-151a-3p, hsa-miR-1-3p, hsa-miR-196b-5p, hsa-miR-484, hsa-miR-99a-5p, hsa-let-7b-5p, hsa-miR-193b-3p, hsa-miR-16-5p, hsa-miR-877-3p, hsa-miR-1229-3p
